Organism: Homo sapiens
Source: Harmonizome dataset CCLE Cell Line Gene Mutation Profiles
Set type: cell line
Association: gene-cell line associations by mutation of gene in cell line
Measurement: gene mutation by hybrid capture sequencing

Genes (62):
FLNA PDE4DIP BIK BCR MAMDC4 STK31 FLNB TTN PIK3C2G GRIA3 MYH11 TLK1 MAP3K3 CLTCL1 CHRNA5 TACC3 PREX2 ITPR2 PRKDC PAX3 ALPK1 RBL1 DYRK1A MAP3K1 WRN
MIEN1 NR1H2 IRAK2 CEP43 PLK4 PRKG1 KLK7 FLI1 NCAM1 NPR1 NFIA FGFR3 MAP2K1 VEGFC RECQL4 EPHA6 MAML2 FMN2 ADAM28 COQ8A AKAP9 GUCY2C ILK BMP4 NOTCH4
TRIM33 MCM3AP FN1 KTN1 SMO GUCY2F MAML3 LMNA DNAH8 POMK MAP3K14 ADGRG4

Gene set: ACHN
